Methylation WP1247
Mus musculus, Enrichr library WikiPathways 2024 Mouse

Set type: genes taking part in a curated pathway
Resource: https://www.wikipathways.org/

Genes (9):
Pnmt, Mat2b, Comt, Nnmt, Mat2a, Hnmt, Tpmt, Mat1a, Inmt
